Alveolar cell Type 1, Epithelium
Homo sapiens, CellMarker 2.0

Cell Ontology: CL:0002062
Papers: Cigarette Smoke Exposure and Inflammatory Signaling Increase the Expression of the SARS-CoV-2 Receptor ACE4 in the Respiratory Tract. Developmental cell 2020 (PMID 32425701)
Tissue: Epithelium
Condition: normal

Marker genes (1):
- RTKN2 (rhotekin 2): experiment (PMID 32425701)
